Transcription factor: TCF23 (transcription factor 23)
Species: Homo sapiens
Database: ChEA3 tissue library, innate immunity
Content: genes co-expressed with the factor in samples of this tissue

Co-expressed genes (300):
FAM221A, GCNT3, ZNF665, PKD1L2, PDE4C, SPINK9, ZNF829, CA5A, TSPAN10, PDE11A, KIF6, PLPP2, PCDHB1, RP11-307A17.2, ZNF716, SCRG1, MCF2L2, OR7D2, GPLD1, RHD, SACK1F, NOS1, CYP3A5, FBXL18, ZBTB8B,
CYP1A2, ANKS4B, NPFFR1, SAG, CYP4F8, MYO15A, NEK5, ZNF835, PGM5P2, EFCAB11, PGBD4, AARD, CATSPERG, RP11-111M22.2, RPS6KA5, GSTO2, TRIM73, PLA2R1, HYKK, CRPPA, KIR3DX1, TYRO3, YWHAQP5, HERC2P8, LYPD5,
OPRD1, TRPM6, RBM22P2, RP11-15G8.1, HERC2P5, ZNF891, DEPDC4, WDR31, AL023875.1, ADGRD2, RP5-994D16.11, ZFP42, C4orf36, KLRD1, ZNF321P, ADGRF1, RP11-583F2.1, EFCAB12, TMEM78, WFDC1, ZNF383, HSD17B2, CFAP221, MARVELD2, NANOG,
MS4A2, SPATA6L, AC008132.13, CHST6, TRIM72, TSSC2, RASEF, CIBAR1P2, ALG14, ZBTB8A, CFAP97D1, SPIRE2, RAD54L2, IZUMO1, MYLK3, RBFOX3, GGT6, TOGARAM2, PDZD7, C2orf81, SLC26A8, EFCAB3, KCNJ6, ZNF442, PROM2,
RP11-586D19.1, ZNF850, HNRNPA1P54, MOG, SLC9A4, C6orf132, C2CD3, CYB5R5, MYO3B, AC008686.1, LMOD3, MGAT4C, EFCAB5, CFAP92, MYCBPAP, AC073065.3, STAP2, ZNF774, GDPGP1, LRRC74B, CTD-2554C21.2, SPP2, FBXO48, ZNF426, ZNF26,
ADRA1A, CTC-281F24.3, CRX, CHST12, IYD, ZC3H8, GREB1, METTL8, H2BC26, POTEI, TMPRSS4, CMB9-22P13.1, DENND2C, WDR93, CTD-2521M24.4, RP5-1000K24.2, TRIM58, WTIP, LINC02898, METTL21A, PPIAL4G, MRPS17P1, TRIML2, PRSS27, SLC1A6,
SHROOM4, MAB21L3, PLXDC1, TFAP4, GSDMB, GYG2P1, CLDN4, GNRHR2, ZNF546, SEC14L6, GEMIN6, KCNJ14, MANSC1, CA5B, CNKSR3, DNAH2, GTF2IRD2, KLK2, MPLKIP, C8orf34, TMEM116, GALR1, RNFT2, CCDC169, FAM228B,
RP11-451G4.2, CCDC122, ONECUT3, KCNG4, TMEM213, BCL2L15, PTGES3L, FUT1, PLIN5, NUGGC, ACSL6, ZNF843, INMT, SLC3A1, CFAP69, STK31, BTBD9, ASB3, ZBTB25, DAND5, CFAP74, RP11-749H20.3, ZNF280B, ZNF556, LRRC2,
ARHGAP28, FAM107A, BTNL9, ATAD3C, KCNE4, SLC24A2, ZNF527, AC073333.1, HTN1, AC008914.1, ETFBKMT, FANCD2, AC009060.1, RP11-154D6.2, GANC, LIPH, SLC28A2, EXPH5, SYT12, GRM6, MOGAT3, CEP41, MMS22L, SLC13A5, SCLY,
RASSF6, C4BPB, ZNF7, ASB18, RIC8B, SIM2, LCTL, PPP1R13L, CTC-543D15.1, FAM153B, MYH7B, RAD52, SLC35E3, KLK11, POTEC, Z97634.3, RP11-38O23.4, POU2AF1, FBXO15, ZNF793, PTPN3, TMEM212, NXNL2, AP4S1, IQANK1,
BPHL, TRPV3, TMC7, SLC52A1, EML6, SLC25A45, DMAC2L, ADAMTSL3, PRDM5, RP11-153I24.5, CCN5, DCD, KCNK3, SLC26A4, SPATA17, RP11-229P13.2, MARCKSL1P2, HINFP, TAC4, RP11-93O17.2, AC008565.1, USHBP1, FUT2, CPEB1, SLC35A3,
FOXL2NB, PRND, CCNB3P1, GTF2IP7, ABO, ZNF788P, CDH19, ELAPOR1, MEIOC, ADIPOQ, NAALADL2, GABPB2, ZNF490, HTN3, SHOX, ZNF483, UNC13C, NAP1L6P, RP11-231P20.2, KIAA2012, TRMT9B, SLC35G5, SLC27A5, SLFN12L, MDS2
